# MAO-A inhibitor 3

Organism: Homo sapiens
Source: Probes & Drugs

Targets (16):
- ALDH1A1 (aldehyde dehydrogenase 1 family member A1): biochemical pActivity 4.55
- AMPC: biochemical pActivity 5.75
- CA1 (carbonic anhydrase 1): biochemical pActivity 7.23
- CA12 (carbonic anhydrase 12): biochemical pActivity 5.17
- CA13 (carbonic anhydrase 13): biochemical pActivity 5.09
- CA14 (carbonic anhydrase 14): biochemical pActivity 5.5
- CA15: biochemical pActivity 5.14
- CA2 (carbonic anhydrase 2): biochemical pActivity 4.87
- CA3 (carbonic anhydrase 3): biochemical pActivity 5.05
- CA5A (carbonic anhydrase 5A): biochemical pActivity 5.41
- CA5B (carbonic anhydrase 5B): biochemical pActivity 5.02
- CA6 (carbonic anhydrase 6): biochemical pActivity 4.19
- CA7 (carbonic anhydrase 7): biochemical pActivity 4.3
- CA9 (carbonic anhydrase 9): biochemical pActivity 5.24
- HPGD (15-hydroxyprostaglandin dehydrogenase): biochemical pActivity 4.5
- KDM4E (lysine demethylase 4E): biochemical pActivity 4.5
